polyprenol catabolic process (GO:0016095)
Homo sapiens, miEAA, GO Annotations indirect mature

microRNAs (38):
- hsa-miR-5187-5p
- hsa-miR-4644
- hsa-miR-3619-5p
- hsa-miR-6757-5p
- hsa-miR-8085
- hsa-miR-185-5p
- hsa-miR-3121-5p
- hsa-miR-30c-1-3p
- hsa-miR-873-5p
- hsa-miR-127-5p
- hsa-miR-4261
- hsa-miR-4496
- hsa-miR-1238-5p
- hsa-miR-6818-5p
- hsa-miR-6788-5p
- hsa-miR-6778-5p
- hsa-miR-5010-3p
- hsa-miR-1255b-5p
- hsa-miR-6878-5p
- hsa-miR-1233-5p
- hsa-miR-4524a-3p
- hsa-miR-4306
- hsa-miR-30c-2-3p
- hsa-miR-4481
- hsa-miR-761
- hsa-miR-214-3p
- hsa-miR-6867-5p
- hsa-miR-4745-5p
- hsa-miR-4758-5p
- hsa-miR-6806-3p
- hsa-miR-1255a
- hsa-miR-100-5p
- hsa-miR-574-5p
- hsa-miR-3928-5p
- hsa-miR-6731-5p
- hsa-miR-147a
- hsa-miR-3611
- hsa-miR-6165
